Organism: Homo sapiens
Source: Rat Genome Database disease ontology annotations
Evidence codes: IAGP association of genotype and phenotype; ISS sequence or structural similarity

Genes annotated directly (9):
- ABHD12 (abhydrolase domain containing 12, lysophospholipase): IAGP from ClinVar
- YAP1 (Yes1 associated transcriptional regulator): ISS from MouseDO
- CACNA2D4 (calcium voltage-gated channel auxiliary subunit alpha2delta 4): IAGP from ClinVar
- WDR19 (WD repeat domain 19): IAGP from ClinVar PMID:22019273; IAGP from ClinVar PMID:25741868
- RAB28 (RAB28, member RAS oncogene family): IAGP from ClinVar PMID:25741868
- ABCA4 (ATP binding cassette subfamily A member 4): IAGP from ClinVar PMID:10958761; IAGP from ClinVar PMID:10958763
- PDE6C (phosphodiesterase 6C): IAGP from ClinVar; IAGP from ClinVar PMID:25741868
- RPGR (retinitis pigmentosa GTPase regulator): IAGP from ClinVar PMID:11875055
- CNGA3 (cyclic nucleotide gated channel subunit alpha 3): IAGP from ClinVar PMID:18521937; IAGP from ClinVar PMID:25741868

Further genes annotated to more specific terms (2):
KCNV2 PDE6H

Disease: cone dystrophy
A retinal disease that is characterized by the loss of cone cells, the photoreceptors responsible for both central and color vision.
Identifier: DOID:0050795
Synonyms: retinal cone dystrophy
Parent terms: is a retinal disease
Child terms with annotated genes: cone dystrophy with supernormal rod responses (1); retinal cone dystrophy 4 (1); achromatopsia 6 (1); Cone Dystrophy 4 (1)
